Visual field defect
Homo sapiens, Human Phenotype Ontology gene annotations

Identifier: HP:0001123
Synonyms: Partial loss of field of vision; Visual field defects
Parent terms: is a Visual impairment
Child terms with annotated genes: Scotoma (111); Large central visual field defect (3); Constriction of peripheral visual field (169); Glaucomatous visual field defect (4); Progressive visual field defects (7); Hemianopia (46); Abnormal visual field test (21); Blind-spot enlargement (3)

Genes with this phenotype in their diseases (73):
- ADA2 (adenosine deaminase 2): Sneddon syndrome (ORPHA:820, frequent)
- AIP (AHR interacting HSP90 co-chaperone): Acromegaly (ORPHA:963, occasional)
- ALMS1 (ALMS1 centrosome and basal body associated protein): Alström syndrome (ORPHA:64, occasional)
- ANGPTL6 (angiopoietin like 6): Familial cerebral saccular aneurysm (ORPHA:231160, frequent)
- ARHGEF18 (Rho/Rac guanine nucleotide exchange factor 18): retinitis pigmentosa 78 (OMIM:617433, 3/3)
- ATM (ATM serine/threonine kinase): Familial colorectal cancer Type X (ORPHA:440437, occasional)
- ATRX (ATRX chromatin remodeler): Cushing disease (ORPHA:96253, very rare)
- BEST1 (bestrophin 1): Best vitelliform macular dystrophy (ORPHA:1243, occasional); Adult-onset foveomacular vitelliform dystrophy (ORPHA:99000, frequent)
- BMPR1A (bone morphogenetic protein receptor type 1A): Familial colorectal cancer Type X (ORPHA:440437, occasional)
- BRAF (B-Raf proto-oncogene, serine/threonine kinase): Cushing disease (ORPHA:96253, very rare)
- BRCA2 (BRCA2 DNA repair associated): Familial colorectal cancer Type X (ORPHA:440437, occasional)
- CDH23 (cadherin related 23): Cushing disease (ORPHA:96253, very rare)
- CHEK2 (checkpoint kinase 2): Familial colorectal cancer Type X (ORPHA:440437, occasional)
- CLCN2 (chloride voltage-gated channel 2): leukoencephalopathy with mild cerebellar ataxia and white matter edema (OMIM:615651, 4/6)
- CLRN1 (clarin 1): Usher syndrome type 3A (OMIM:276902, frequent)
- COL18A1 (collagen type XVIII alpha 1 chain): primary angle-closure glaucoma (OMIM:618880)
- COL3A1 (collagen type III alpha 1 chain): Familial cerebral saccular aneurysm (ORPHA:231160, frequent)
- COL4A1 (collagen type IV alpha 1 chain): brain small vessel disease 1 with or without ocular anomalies (OMIM:175780)
- CWC27 (CWC27 spliceosome associated cyclophilin): Brachydactyly-short stature-retinitis pigmentosa syndrome (ORPHA:166035, occasional)
- EFEMP1 (EGF-like fibulin extracellular matrix protein 1): Glaucoma 1, Open Angle, H (OMIM:611276, 5/5)
- ENG (endoglin): Familial cerebral saccular aneurysm (ORPHA:231160, frequent)
- EPCAM (epithelial cell adhesion molecule): Lynch syndrome (ORPHA:144, occasional)
- FA2H (fatty acid 2-hydroxylase): Fatty acid hydroxylase-associated neurodegeneration (ORPHA:329308, frequent)
- FXN (frataxin): Friedreich ataxia 1 (OMIM:229300)
- GNAQ (G protein subunit alpha q): Sturge-Weber syndrome (ORPHA:3205, frequent)
- GPR101 (G protein-coupled receptor 101): Acromegaly (ORPHA:963, occasional)
- GRK1 (G protein-coupled receptor kinase 1): Oguchi disease (ORPHA:75382)
- HGSNAT (heparan-alpha-glucosaminide N-acetyltransferase): retinitis pigmentosa 73 (OMIM:616544, 1/6)
- HLA-B (major histocompatibility complex, class I, B): Giant cell arteritis (ORPHA:397, occasional)
- HLA-DRB1 (major histocompatibility complex, class II, DR beta 1): Giant cell arteritis (ORPHA:397, occasional)
- IBA57 (iron-sulfur cluster assembly factor IBA57): Autosomal recessive spastic paraplegia type 74 (ORPHA:468661, frequent); hereditary spastic paraplegia 74 (OMIM:616451)
- IMPG1 (interphotoreceptor matrix proteoglycan 1): Adult-onset foveomacular vitelliform dystrophy (ORPHA:99000, frequent)
- IMPG2 (interphotoreceptor matrix proteoglycan 2): retinitis pigmentosa 56 (OMIM:613581, 8/8); Adult-onset foveomacular vitelliform dystrophy (ORPHA:99000, frequent)
- JAK2 (Janus kinase 2): Familial thrombocytosis (ORPHA:71493, occasional)
- KCNJ13 (potassium inwardly rectifying channel subfamily J member 13): Leber congenital amaurosis 16 (OMIM:614186, 1/3)
- KRAS (KRas proto-oncogene, GTPase): Lynch syndrome (ORPHA:144, occasional)
- MAK (male germ cell associated kinase): retinitis pigmentosa 62 (OMIM:614181, 7/7)
- MLH1 (mutL homolog 1): Lynch syndrome (ORPHA:144, occasional)
- MMP19 (matrix metallopeptidase 19): familial cavitary optic disk anomaly (OMIM:611543)
- MPL (MPL proto-oncogene, thrombopoietin receptor): Familial thrombocytosis (ORPHA:71493, occasional)
- MSH2 (mutS homolog 2): Lynch syndrome (ORPHA:144, occasional)
- MSH6 (mutS homolog 6): Lynch syndrome (ORPHA:144, occasional)
- MSX2 (msh homeobox 2): craniosynostosis 2 (OMIM:604757, occasional)
- MTRFR (mitochondrial translation release factor in rescue): Combined oxidative phosphorylation defect type 7 (ORPHA:254930, frequent)
- MUTYH (mutY DNA glycosylase): Familial colorectal cancer Type X (ORPHA:440437, occasional)
- NPAT (nuclear protein, coactivator of histone transcription): Familial colorectal cancer Type X (ORPHA:440437, occasional)
- NR2F1 (nuclear receptor subfamily 2 group F member 1): Optic atrophy-intellectual disability syndrome (ORPHA:401777, occasional); Bosch-Boonstra-Schaaf optic atrophy syndrome (OMIM:615722)
- NR3C1 (nuclear receptor subfamily 3 group C member 1): Cushing disease (ORPHA:96253, very rare)
- P4HA2 (prolyl 4-hydroxylase subunit alpha 2): Giant cell arteritis (ORPHA:397, occasional)
- PIK3CA (phosphatidylinositol-4,5-bisphosphate 3-kinase catalytic subunit alpha): Lynch syndrome (ORPHA:144, occasional)
- PMS1 (PMS1 homolog 1, mismatch repair system component): Lynch syndrome (ORPHA:144, occasional)
- PMS2 (PMS1 homolog 2, mismatch repair system component): Lynch syndrome (ORPHA:144, occasional)
- POLD1 (DNA polymerase delta 1, catalytic subunit): Familial colorectal cancer Type X (ORPHA:440437, occasional)
- POLE (DNA polymerase epsilon, catalytic subunit): Familial colorectal cancer Type X (ORPHA:440437, occasional)
- PRPH2 (peripherin 2): Adult-onset foveomacular vitelliform dystrophy (ORPHA:99000, frequent)
- PTPN22 (protein tyrosine phosphatase non-receptor type 22): Giant cell arteritis (ORPHA:397, occasional)
- RHO (rhodopsin): retinitis pigmentosa 4 (OMIM:613731, 2/2); congenital stationary night blindness autosomal dominant 1 (OMIM:610445)
- RLBP1 (retinaldehyde binding protein 1): Bothnia retinal dystrophy (ORPHA:85128, very frequent)
- RPS20 (ribosomal protein S20): Familial colorectal cancer Type X (ORPHA:440437, occasional)
- SAG (S-antigen visual arrestin): Oguchi disease (ORPHA:75382)
- SEMA4A (semaphorin 4A): Familial colorectal cancer Type X (ORPHA:440437, occasional)
- SLC7A14 (solute carrier family 7 member 14): retinitis pigmentosa 68 (OMIM:615725, 1/1)
- TGFBR2 (transforming growth factor beta receptor 2): Lynch syndrome (ORPHA:144, occasional)
- TGFBR3 (transforming growth factor beta receptor 3): Familial cerebral saccular aneurysm (ORPHA:231160, frequent)
- THPO (thrombopoietin): Familial thrombocytosis (ORPHA:71493, occasional)
- THSD1 (thrombospondin type 1 domain containing 1): Familial cerebral saccular aneurysm (ORPHA:231160, frequent)
- TOPORS (TOP1 binding arginine/serine rich protein, E3 ubiquitin ligase): retinitis pigmentosa 31 (OMIM:609923, frequent)
- TP53 (tumor protein p53): Cushing disease (ORPHA:96253, very rare)
- TREX1 (three prime repair exonuclease 1): Retinal vasculopathy with cerebral leukoencephalopathy and systemic manifestations (ORPHA:247691, occasional)
- USH2A (usherin): retinitis pigmentosa 39 (OMIM:613809)
- USP48 (ubiquitin specific peptidase 48): Cushing disease (ORPHA:96253, very rare)
- USP8 (ubiquitin specific peptidase 8): Cushing disease (ORPHA:96253, very rare)
- VCAN (versican): Wagner disease (OMIM:143200)

Genes in whose patients this phenotype was looked for and not seen (1):
- AHR : foveal hypoplasia 3 (OMIM:620958, 0/1)

Further genes annotated to more specific terms (249):
AARS1, ABCA4, ACO2, ADAM9, ADGRV1, AGBL5, AHI1, AHR, AIPL1, AIRE, AKT1, AKT3, AMACR, ARL2BP, ARL3, ARL6, ARSG, ASB10, ATF6, ATP1A2, BAP1, BBS1, BBS2, BTD, C1QTNF5,
CA4, CABP4, CACNA1A, CACNA1F, CACNA2D4, CC2D2A, CCDC28B, CDHR1, CEP78, CERKL, CFAP20, CFAP410, CFAP418, CFH, CFI, CHM, CLN3, CNGA1, CNGA3, CNGB1, CNGB3, CNNM4, COL25A1, COQ8B, CRB1,
CRX, CTNNB1, CYP1B1, CYP4V2, DHDDS, DHX38, DLAT, DNAJC30, DNM1L, DRAM2, EIF2B3, ELOVL1, ELOVL4, ESPN, EYS, FAM161A, FDXR, FLVCR1, FSCN2, FSD1L, GNAT1, GNAT2, GUCA1A, GUCA1B, GUCY2D,
HARS1, HK1, HKDC1, HLA-A, IDH3A, IDH3B, IDH3G, IFT140, IFT172, IFT43, IFT88, IMPDH1, ITM2B, KCNV2, KIAA1549, KIF21A, KIF3B, KIZ, KLHL7, LCA5, LRAT, LZTR1, MCAT, MECR, MEN1,
MERTK, MFN2, MFSD8, MIEF1, MT-ATP6, MT-CO1, MT-CO2, MT-CO3, MT-CYB, MT-ND1, MT-ND2, MT-ND4, MT-ND4L, MT-ND5, MT-ND6, MT-TC, MT-TF, MT-TH, MT-TK, MT-TL1, MT-TL2, MT-TQ, MT-TS1, MT-TS2, MT-TV,
MT-TW, MTOR, MTTP, MYO7A, MYOC, NDUFS2, NEK2, NF2, NMNAT1, NOS3, NR2E3, NRL, OAT, OFD1, OPA1, OPA3, OPN1LW, OPN1MW, OTX2, PCARE, PCDH15, PDE6A, PDE6B, PDE6C, PDE6G,
PDE6H, PDGFB, PDZD7, PEX1, PEX10, PEX11B, PEX12, PEX13, PEX14, PEX16, PEX19, PEX2, PEX26, PEX3, PEX5, PEX6, PEX7, PHOX2A, PITPNM3, POC1B, POLG, POMGNT1, POU3F4, PPIB, PRCD,
PROM1, PRORP, PRPF3, PRPF31, PRPF4, PRPF6, PRPF8, PRRT2, RAB28, RAX2, RBP3, RDH11, RDH12, RDH5, REEP6, RGR, RIMS1, RNU4-2, RNU4ATAC, RNU6-1, RNU6-2, RNU6-8, RNU6-9, ROM1, RP1,
RP1L1, RP2, RP9, RPE65, RPGR, RPGRIP1, RRM2B, RTN4IP1, SAMD7, SAXO6, SCAPER, SCN1A, SDHA, SH3BP2, SH3TC2, SLC25A46, SLC6A6, SMARCB1, SMARCE1, SMO, SNRNP200, SOST, SPATA7, SUFU, TBC1D32,
TERT, TIMM8A, TIMP3, TLCD3B, TMEM126A, TMEM216, TRAF7, TRNT1, TTC8, TTLL5, TUB, TUBA1A, TUBB2B, TUBB3, TULP1, UBAP1L, UNC119, USH1C, USH1G, WFS1, WHRN, YARS1, ZNF408, ZNF513
